# olfactory bulb

Organism: Danio rerio
Source: ZFIN single-gene phenotypes, by affected structure or process
Aspect: zebrafish anatomy

Brain structure which is the paired anteriormost part of the telencephalon and are connected to the telencephalon by two tracts carrying secondary olfactory fibers. From Neuroanatomy of the Zebrafish Brain.  The olfactory bulb is a paired structure.

Genes whose perturbation gives this phenotype (20):
- anos1a (anosmin 1a): (GABAergic neuron decreased amount) AB + MO2-anos1a ZDB-PUB-090526-33; (dopaminergic neuron decreased amount) AB + MO2-anos1a ZDB-PUB-090526-33; (disorganized) jt0012Tg + MO2-anos1a ZDB-PUB-090526-33
- appl1 (adaptor protein, phosphotyrosine interacting with PH domain and leucine zipper 1): (apoptotic) WT + MO1-appl1 ZDB-PUB-080506-13
- cars2 (cysteinyl-tRNA synthetase 2, mitochondrial): (spatial pattern) AB + MO1-cars2 ZDB-PUB-170214-134
- cdk10 (cyclin dependent kinase 10): (disorganized) as8Tg + MO1-cdk10 + MO4-tp53 ZDB-PUB-130816-36
- dnaaf19 (dynein axonemal assembly factor 19): (cilium immobile) dnaaf19<tn222a/tn222a> ZDB-PUB-120516-10; (response to odorant process quality) dnaaf19<tn222a/tn222a>; jf5Tg ZDB-PUB-170104-8
- dnaaf6 (dynein axonemal assembly factor 6): (cilium immobile) dnaaf6<hi1392Tg/hi1392Tg> ZDB-PUB-181115-16
- foxg1a (forkhead box G1a): (morphology) TL + MO1-foxg1a ZDB-PUB-080519-6
- gabra2a (gamma-aminobutyric acid type A receptor subunit alpha2a): (decreased amount) AB + MO1-gabra2a ZDB-PUB-171113-12
- gnrh3 (gonadotropin-releasing hormone 3): (absent) gnrh3<zf1051/zf1051> (AB) ZDB-PUB-170331-1
- hrh3 (histamine receptor H3): (calcium ion transport into cytosol increased occurrence) hrh3<uol1/uol1>; jf4Tg ZDB-PUB-200804-2
- lrrk2 (leucine-rich repeat kinase 2): (decreased amount) lrrk2<tud113/tud113> ZDB-PUB-210914-13
- mib1 (MIB E3 ubiquitin protein ligase 1): (decreased amount) mib1<hi904Tg/hi904Tg> ZDB-PUB-101018-27
- npc2.1 (NPC intracellular cholesterol transporter 2, tandem duplicate 1): (vacuolated) npc2.1<waw302/waw302> (TL) ZDB-PUB-210515-9
- nr4a2a (nuclear receptor subfamily 4, group A, member 2a): (adrenergic neuron decreased amount) WT + MO2-nr4a2a ZDB-PUB-080722-25
- nr4a2b (nuclear receptor subfamily 4, group A, member 2b): (adrenergic neuron decreased amount) WT + MO2-nr4a2b ZDB-PUB-080722-25
- parlb (presenilin associated, rhomboid-like b): (dopaminergic neuron decreased amount) parlb<ot510/ot510> ZDB-PUB-210307-12; (dopaminergic neuron decreased amount) parlb<ot510/+> ZDB-PUB-210307-12
- pla2g6 (phospholipase A2, group VI (cytosolic, calcium-independent)): (decreased amount) TL + MO1-pla2g6 + MO4-tp53 ZDB-PUB-180119-5
- tcf12 (transcription factor 12): (decreased size) zf103Tg/+ + MO2-tcf12 ZDB-PUB-200706-3; (decreased size) zf103Tg/+ + MO1-tcf12 ZDB-PUB-200706-3
- vmn2r1 (vomeronasal 2, receptor 1): (olfactory receptor activity decreased process quality) mde4Tg; s1993tTg + MO1-vmn2r1 ZDB-PUB-131009-1
- wdr11 (WD repeat domain 11): (neural crest cell fate specification disrupted) AB/TL + MO1-wdr11 ZDB-PUB-171222-2; (spatial pattern) AB/TL + MO1-wdr11 ZDB-PUB-171222-2

Further genes annotated to more specific terms (12):
dlx5a emx3 fgfr1a homer2 lrrn1 neurog1 nrp1a nrp1b pkd2 robo2 si:ch211-170a17.1 st8sia6

Identifier: ZFA:0000402
Synonyms: bulbus olfactorius; olfactory lobe
Parent terms: is a anatomical entity; is a multi-tissue structure; part of telencephalon; part of olfactory system
Child terms with annotated genes: primary olfactory fiber layer (1); glomerular layer (13)
